Organism: Xenopus laevis
Source: Alliance of Genome Resources disease annotations
Evidence codes: IEA electronic annotation

Associated genes (2):
- dchs1.L (dachsous cadherin-related 1 L homeolog): implicated via orthology, IEA based on DCHS1 (Hsa)
- dchs1.S (dachsous cadherin-related 1 S homeolog): implicated via orthology, IEA based on DCHS1 (Hsa)

Disease: Van Maldergem syndrome 1
A Van Maldergem syndrome that has material basis in homozygous mutation in the DCHS1 gene on chromosome 11p15.
Identifier: DOID:0080585
Synonyms: VMLDS1
Parent terms: is a Van Maldergem syndrome
